microRNA set: 21312241
Species: Sus scrofa
Database: miEAA, miRBase Pubmed precursor

microRNAs (216):
ssc-let-7a-1, ssc-let-7a-2, ssc-let-7c, ssc-let-7d, ssc-let-7e, ssc-let-7f-1, ssc-let-7f-2, ssc-let-7g, ssc-let-7i, ssc-mir-1, ssc-mir-100, ssc-mir-101-1, ssc-mir-101-2, ssc-mir-103-1, ssc-mir-103-2, ssc-mir-105-1, ssc-mir-106a, ssc-mir-107, ssc-mir-10a, ssc-mir-10b, ssc-mir-122, ssc-mir-1249-1, ssc-mir-1249-2, ssc-mir-125a, ssc-mir-125b-1,
ssc-mir-126, ssc-mir-127, ssc-mir-1277, ssc-mir-128-1, ssc-mir-128-2, ssc-mir-1296, ssc-mir-129a, ssc-mir-129b, ssc-mir-1306, ssc-mir-1307, ssc-mir-130a, ssc-mir-130b, ssc-mir-132, ssc-mir-133a-1, ssc-mir-133b, ssc-mir-1343, ssc-mir-135-1, ssc-mir-135-2, ssc-mir-136, ssc-mir-137, ssc-mir-138, ssc-mir-139, ssc-mir-142, ssc-mir-143, ssc-mir-144,
ssc-mir-145, ssc-mir-1468, ssc-mir-146a, ssc-mir-146b, ssc-mir-148a, ssc-mir-148b, ssc-mir-149, ssc-mir-150-1, ssc-mir-150-2, ssc-mir-152, ssc-mir-155, ssc-mir-15a, ssc-mir-15b, ssc-mir-16-1, ssc-mir-16-2, ssc-mir-17, ssc-mir-181a-1, ssc-mir-181a-2, ssc-mir-181b-1, ssc-mir-181b-2, ssc-mir-181c, ssc-mir-181d, ssc-mir-182, ssc-mir-183, ssc-mir-1839,
ssc-mir-184, ssc-mir-185, ssc-mir-186, ssc-mir-187, ssc-mir-18a, ssc-mir-18b, ssc-mir-190a, ssc-mir-190b, ssc-mir-191, ssc-mir-193a, ssc-mir-194a, ssc-mir-194b, ssc-mir-195, ssc-mir-196a-1, ssc-mir-196b-1, ssc-mir-196b-2, ssc-mir-199a-1, ssc-mir-199a-2, ssc-mir-199b, ssc-mir-19a, ssc-mir-19b-1, ssc-mir-19b-2, ssc-mir-202, ssc-mir-204, ssc-mir-205,
ssc-mir-206, ssc-mir-208b, ssc-mir-20a, ssc-mir-20b-1, ssc-mir-20b-2, ssc-mir-21, ssc-mir-210, ssc-mir-212, ssc-mir-214, ssc-mir-215, ssc-mir-216-1, ssc-mir-216-2, ssc-mir-217-1, ssc-mir-217-2, ssc-mir-218-1, ssc-mir-218-2, ssc-mir-218b, ssc-mir-219a, ssc-mir-22, ssc-mir-221, ssc-mir-222, ssc-mir-2320, ssc-mir-2366-1, ssc-mir-2366-2, ssc-mir-23a,
ssc-mir-23b, ssc-mir-24-1, ssc-mir-24-2, ssc-mir-2411, ssc-mir-2483, ssc-mir-27a, ssc-mir-27b, ssc-mir-28, ssc-mir-296, ssc-mir-29a, ssc-mir-29b-1, ssc-mir-29b-2, ssc-mir-29c, ssc-mir-30a, ssc-mir-30b, ssc-mir-30c-1, ssc-mir-30c-2, ssc-mir-30d, ssc-mir-30e, ssc-mir-31, ssc-mir-320, ssc-mir-324, ssc-mir-328, ssc-mir-331, ssc-mir-335,
ssc-mir-339-1, ssc-mir-339-2, ssc-mir-340-1, ssc-mir-340-2, ssc-mir-345-1, ssc-mir-345-2, ssc-mir-34c-1, ssc-mir-34c-2, ssc-mir-361, ssc-mir-3613, ssc-mir-363-1, ssc-mir-363-2, ssc-mir-365-1, ssc-mir-365-2, ssc-mir-370, ssc-mir-374a, ssc-mir-374b, ssc-mir-378-1, ssc-mir-421, ssc-mir-423, ssc-mir-424, ssc-mir-429, ssc-mir-432, ssc-mir-4334, ssc-mir-450a,
ssc-mir-450b, ssc-mir-450c, ssc-mir-452, ssc-mir-455, ssc-mir-486-1, ssc-mir-486-2, ssc-mir-489, ssc-mir-490-1, ssc-mir-490-2, ssc-mir-491, ssc-mir-493, ssc-mir-497, ssc-mir-499, ssc-mir-503, ssc-mir-504, ssc-mir-505, ssc-mir-542, ssc-mir-545, ssc-mir-551a, ssc-mir-574, ssc-mir-582, ssc-mir-615, ssc-mir-628, ssc-mir-664, ssc-mir-671,
ssc-mir-676-1, ssc-mir-676-2, ssc-mir-7-1, ssc-mir-708, ssc-mir-769, ssc-mir-874, ssc-mir-885, ssc-mir-9-1, ssc-mir-9-2, ssc-mir-9-3, ssc-mir-92a-1, ssc-mir-92a-2, ssc-mir-92b, ssc-mir-95, ssc-mir-99a, ssc-mir-99b
